Gene set: endoplasmic reticulum unfolded protein response (GO:0030968)
Species: Danio rerio
Database: FishEnrichr library GO Biological Process GeneRIF Predicted zscore
Set type: genes predicted for the term from their co-expression with genes already linked to it

Genes (65):
dtnba wdr36 pitpnaa smyd5 slc11a2 cad sec31a panx1a ephb4b myo1b smyd1b naca cdk1 metap2b canx bmp15 hars ybx1 pes1 mthfd1b inppl1a rtn4a caprin2 ca15b sox21a
paics ruvbl2 slc2a10 rab11a trpm7 gpx4b cct2 utp25 hells tars1 eif2a rpl5a gspt1l selenoh sec13 rpl22l1 ddx27 ehd1b fzd2 col18a1a ak2 heatr1 myh9a myh10 nme2b.1
akt2 eif3ha rpl3 rpl22 col4a5 vdac2 mt2 ajuba rpl36 rock2a gdf6a rps19 utp4 kdm2aa glrx3
